Organism: Homo sapiens
Source: Harmonizome dataset PFOCR Pathway Figure Associations 2023
Set type: pathway

Genes (23):
CDK7 RAN IFRD1 CCNE1 AURKB BNIP2 RUNX2 S1PR1 E2F3 JAK1 RBL2 E2F1 IPO4 UGT8 PPARA NCOA3 MOV10 TNFSF12 INHBA THBS1 TP63 PXDN CCND2

Gene set: PMC3205057__F8
Effect of miRNAs on cell cycle, proliferation, and differentiation (Pathway Figure Optical Character Recognition, )
Study: PMC3205057
Link: https://pfocr.wikipathways.org/figures/PMC3205057__F8.html
